hsa00640 Propanoate metabolism
Homo sapiens, miEAA, miRWalk Pathways mature

microRNAs (63):
- hsa-miR-7-5p
- hsa-miR-222-3p
- hsa-miR-378a-3p
- hsa-miR-122-5p
- hsa-miR-423-3p
- hsa-miR-15b-5p
- hsa-miR-1226-3p
- hsa-miR-484
- hsa-miR-1260b
- hsa-miR-615-3p
- hsa-miR-935
- hsa-miR-215-5p
- hsa-miR-93-3p
- hsa-let-7c-5p
- hsa-miR-130b-5p
- hsa-miR-221-3p
- hsa-miR-1-3p
- hsa-miR-21-5p
- hsa-miR-148b-3p
- hsa-miR-455-5p
- hsa-miR-186-3p
- hsa-miR-92a-3p
- hsa-miR-26b-5p
- hsa-miR-186-5p
- hsa-miR-100-5p
- hsa-miR-766-3p
- hsa-miR-375-3p
- hsa-miR-128-3p
- hsa-miR-23a-3p
- hsa-miR-27a-3p
- hsa-miR-25-3p
- hsa-miR-324-3p
- hsa-let-7b-5p
- hsa-miR-99b-5p
- hsa-miR-320e
- hsa-miR-877-3p
- hsa-miR-155-5p
- hsa-miR-30a-5p
- hsa-miR-339-5p
- hsa-miR-421
- hsa-miR-185-5p
- hsa-miR-23b-3p
- hsa-miR-34a-5p
- hsa-miR-331-3p
- hsa-let-7f-5p
- hsa-miR-125b-5p
- hsa-miR-320c
- hsa-let-7a-5p
- hsa-miR-328-3p
- hsa-miR-335-5p
- hsa-miR-20a-5p
- hsa-miR-98-5p
- hsa-miR-197-3p
- hsa-miR-191-5p
- hsa-miR-324-5p
- hsa-miR-193b-3p
- hsa-miR-24-3p
- hsa-miR-192-5p
- hsa-miR-152-3p
- hsa-miR-497-5p
- hsa-miR-124-3p
- hsa-miR-33a-5p
- hsa-miR-16-5p
